Organism: Drosophila melanogaster
Source: Alliance of Genome Resources disease annotations
Evidence codes: IEA electronic annotation

Associated genes (1):
- HisT (Histamine transporter): implicated via orthology, IEA based on FLVCR1 (Hsa)

Disease: retinopathy-sensory neuropathy syndrome
A syndrome characterized by progressive visual impairment due to retinopathy (usually retinitis pigmentosa) and progressive sensory neuropathy resulting in distal sensory loss of various modalities (vibration, proprioception, pain) that has material basis inhomozygous or compound heterozygous mutation in the FLVCR1 gene on chromosome 1q32.
Identifier: DOID:0061157
Synonyms: AXPC1; PCARP; POSTERIOR COLUMN ATAXIA-RETINITIS PIGMENTOSA SYNDROME; posterior column ataxia with retinitis pigmentosa; RETSNS
Parent terms: is a autosomal recessive disease; is a retinitis pigmentosa; is a syndrome; is a Ataxia
